Organism: Gallus gallus
Source: miRDB v6.0
Method: targets predicted by MirTarget, scored from 50 to 100; a score above 80 is most likely real

Predicted targets, score 80 to 90 (46):
- HNRNPD (heterogeneous nuclear ribonucleoprotein D)
- EFHD1 (EF-hand domain family member D1)
- TRHDE (thyrotropin releasing hormone degrading enzyme)
- TMCC1 (transmembrane and coiled-coil domain family 1)
- CERS4 (ceramide synthase 4)
- CIB2 (calcium and integrin binding family member 2)
- THSD7A (thrombospondin type 1 domain containing 7A)
- RIPK2 (receptor interacting serine/threonine kinase 2)
- TP53INP1 (tumor protein p53 inducible nuclear protein 1)
- COL4A6 (collagen type IV alpha 6 chain)
- PPP1R13B (protein phosphatase 1 regulatory subunit 13B)
- LOC107049174 (Golgi phosphoprotein 3-like)
- NBEAL1 (neurobeachin like 1)
- MYLK4 (myosin light chain kinase family member 4)
- TRPC6 (transient receptor potential cation channel subfamily C member 6)
- ONECUT2 (one cut homeobox 2)
- MRPS36 (mitochondrial ribosomal protein S36)
- GXYLT2 (glucoside xylosyltransferase 2)
- GRK5 (G protein-coupled receptor kinase 5)
- BHLHE40 (basic helix-loop-helix family member e40)
- LOC107052143 (olfactory receptor 10A7-like)
- CLIC5 (chloride intracellular channel 5)
- DUSP10 (dual specificity phosphatase 10)
- WTIP (WT1 interacting protein)
- C2orf69 (C2orf69 homolog)
- BCOR (BCL6 corepressor)
- CBR4 (carbonyl reductase 4)
- RIT2 (Ras like without CAAX 2)
- MTA1 (metastasis associated 1)
- RWDD4 (RWD domain containing 4)
- PCOLCE2 (procollagen C-endopeptidase enhancer 2)
- ZNF326 (zinc finger protein 326)
- ZFPM2 (zinc finger protein, FOG family member 2)
- NRG2 (neuregulin 2)
- MYO1E (myosin IE)
- TMSB4B (thymosin beta 4B)
- UBAP2L (ubiquitin associated protein 2 like)
- B3GNT5 (UDP-GlcNAc:betaGal beta-1,3-N-acetylglucosaminyltransferase 5)
- KCTD20 (potassium channel tetramerization domain containing 20)
- TTC39C (tetratricopeptide repeat domain 39C)
- RAD50 (RAD50 double strand break repair protein)
- EPHB3 (EPH receptor B3)
- RRP1B (ribosomal RNA processing 1B)
- NFAT5 (nuclear factor of activated T-cells 5)
- ARHGAP10 (Rho GTPase activating protein 10)
- HENMT1 (HEN methyltransferase 1)

Predicted targets, score 90 to 100 (17):
CNNM2 PLOD2 ATP2A2 ELAVL2 ARGLU1 FGD5 FBXL4 PSMC1 ARRDC3 RND3 ACER3 COX18 LYST UGCG NABP1 NOPCHAP1 SYCE3

Transcript models since retired from RefSeq, score 80 or more (29):
XM_004948647, XM_004942673, XM_422396, XM_015284462, XM_015291415, XM_421964, XM_015290317, XM_015292451, XM_015292585, XM_418978, XM_015272967, XM_015272969, XM_015290321, XM_015280885, XM_015287841, XM_015280736, XM_015291416, XM_015272966, XM_015287800, XM_015292588, XM_015292586, XM_015277519, XM_015277524, XM_015285370, XM_414903,
XM_004937195, XM_015287475, XM_015292584, XM_015294074

microRNA: gga-miR-1744-3p
